Organism: Homo sapiens
Source: Harmonizome dataset CCLE Cell Line Gene CNV Profiles
Set type: cell line
Association: gene-cell line associations by copy number variation of gene across cell lines
Measurement: copy number variation by microarray

High copy number (1483):
PMCHL2, CTNNA1, MATN1, ACTR3C, MATN1-AS1, NLRP9, MIR4420, LAPTM5, BDP1, ABCA11P, SDC3, SNORD103C, SNORD103B, SNORD103A, IL1RN, PUM1, SMARCC1, CCDC125, TAF9, RAD17, CDC23, KIF20A, BRD8, PA2G4, ZC3H10,
RPL41, SMARCC2, ESYT1, MYL6, MYL6B, RPS26, RAB5B, IKZF4, PMEL, CDK2, SUOX, DGKA, PYM1, NABP2, RNF41, ZCCHC17, SNRNP40, MCCC2, FAM138B, FOXD4L1, ZNG1B, SLC60A2, SLC16A10, IFT81, ANAPC7,
ATP2A2, LBH, YPEL5, PSD4, PAX8-AS1, FAM229B, CCN6, TUBE1, LAMA4, REV3L, MIR3671, MIR101-1, TRAF3IP2-AS1, TRAF3IP2, CDK7, MARVELD2, NSUN4, FAAH, TSPAN1, LURAP1, POMGNT1, DLG4, SLC16A11, CLEC10A, ASGR1,
ASGR2, MIR3679, NME5, WASH2P, DDX11L2, GPR158, FYN, HSPBAP1, RABL2A, GPN3, VPS29, FAM216A, RAD9B, PPTC7, ARPC3, PAX8, BACC1, BCL6B, MIR497, RNASEK, MIR195, SLC16A13, ALOX12, LOC100506713, RNASEK-C17orf49,
MIR497HG, UQCRH, LRRC41, RAD54L, LOC400685, CLRN1, CLRN1-AS1, LINC00696, DUSP7, PEX3, FUCA2, ARCN1, IFT46, DDX6, PHLDB1, TREH, AFDN-DT, LINC01558, DACT2, ZNF30, LINC00904, THBS2, SMOC2, SSC5D, SBK2,
SBK3, ZNF579, FIZ1, POC1A, MIR135A1, GLYCTK, ALAS1, TWF2, TLR9, MIRLET7G, WDR82, PBDC1, SLC7A6OS, PLA2G15, SMPD3, SLC7A6, NFATC3, PRMT7, ESRP2, LOC100272216, TMEM25, TTC36, GTF2H2C, GTF2H2C_2, DNAH1,
PTH1R, MYL3, NRADDP, CCDC12, FCGR1CP, ZNF366, SCAP, LINC00242, C6orf120, DYNLT2, PHF10, LINC00574, ERMARD, WDR27, ZNF865, ZNF524, CCDC106, ZNF581, ZNF580, U2AF2, ZNF784, MIR4804, TNPO1, MIR4803, MAP1B,
PTCD2, MRPS27, TIGD4, ARFIP1, TMEM154, MIR3140, PPM1M, ELP6, RTP3, CCR2, CCR3, CCR5, CCRL2, LTF, TTLL2, UNC93A, SERINC2, KMT2A, HGC6.3, FRMD1, AFDN, COMTD1, VDAC2, NBEAL2, UBL4B,
STRIP1, ALX3, KIF25, AHCYL1, BTF3, FOXD1, LOC154449, TBP, MIR4644, DLL1, PDCD2, PSMB1, FAM120B, ERBB3, LRIG2, MIR4453HG, MIR4453, SETD2, NBPF11, PTPN23, OPA1-AS1, CSPG5, KIF9, CRIPTO, LRRC2,
KAT6B, SAMD8, ALS2CL, TMIE, DUSP29, DUSP13B, PRSS50, LOC100132146, EIF5A2, RPL22L1, NLRP4, MIR569, NLRP11, LINC01016, FABP3, ADK, CARTPT, OCLN, UTP15, ANKRA2, TMEM174, FBXW7, TMEM171, JAK1, TCP10L3,
NKAIN1, EPN1, LOC643441, MIR1226, KLHL18, OPA1, TSPAN14, TNIK, SLC2A2, PHACTR4, DTNBP1, ARHGEF28, SKAP1, TMEM14B, TMEM14C, MAK, NBAS, SYCP2L, GCM2, FCHO2, SLC7A14, DHX30, TRNAU1AP, MIR4276, HMGB2,
SAP30, HAND2, HAND2-AS1, SCRG1, HPGD, CEP44, FBXO8, SNHG3, RCC1, ADAM29, KIF9-AS1, GALNT7, PRSS42P, SH2D4B, FAM120C, NUMBL, COQ8B, DYDC2, DYDC1, MAT1A, PRXL2A, ITPKC, ACTMAP, SNRPA, TFAP2A,
TFAP2A-AS1, MIR5689, LINC00518, GCNT2, MIR711, COL7A1, LOC100130357, TBC1D7, GFOD1, CLDN11, UCN2, ZER1, ZDHHC12, LOC100506100, SET, PKN3, SPOUT1, TBC1D13, ENDOG, PHYHD1, LRRC8A, DYNC2I2, GLE1, ODF2, SPTAN1,
SLC27A4, MSL1, AK1, MIR4672, ST6GALNAC6, TMEM89, SLC26A6, UQCRC1, C6orf52, MIR219A2, MIR219B, CERCAM, URM1, GLRA3, FBXW12, TLL1, ELOVL2, ELOVL2-AS1, MIR4793, CELSR3, LOC100506122, PRKCI, SKIL, CAMP, MIR4443,
SPOCK3, CD83, MCUR1, NOL7, RANBP9, RNF182, NEK1, HIVEP1, EDN1, CDC25A, TREX1, TMEM254, TMEM254-AS1, COQ4, TRUB2, ANXA11, AADAT, KYAT1, FGG, FGA, FGB, PAK1IP1, LOC645166, CCDC51, PLXNB1,
TMA7, ATRIP, LRAT, RBM46, DCHS2, NR1D1, CASC3, PLAC9, PIP5KL1, ST6GALNAC4, ERVFRD-1, SMIM13, TMEM170B, SPDEF, MAPKAP1, PACSIN1, RPS10, NEDD9, ILRUN, MAP4, SPATA4, SPCS3, SPINK8, NME6, FNIP2,
ZNF589, WNK3, HSP90AA6P, MIR1275, GASK1B, SPMIP2, PHF8, SH2B2, LINC00857, GRM4, MAGEH1, MIR4536-1, CUX1, MIR3688-1, MIR3688-2, LRRIQ4, SAMD7, LOC100128164, SEC62, GPR160, RAPGEF2, EGFL6, PALLD, PFKFB4, FAM218A,
TRIM61, TMEM192, TRIM60, MAP9, NPY2R, CLCN3, HPF1, FBXO47, SMIM31, PHACTR1, SIRT5, MBL1P, SFTPD, MFAP3L, LOC100288974, GK3, MSMO1, MIR578, LOC100506085, CLIP3, ALKBH6, SYNE4, SDHAF1, ADTRP, SFRP2,
RNF175, TLR2, PLRG1, SLF2, LOC340017, LRSAM1, DPM2, NIBAN2, MIR2861, CDK9, MIR3960, ENG, FPGS, CFAP157, PTRH1, TTC16, SH2D3C, TOR2A, SMIM29, HMGA1, TMEM144, TMEM131L, MIR3911, NUDT3, RPS10-NUDT3,
C4orf46, ETFDH, AGA, ASB5, WDR17, NEIL3, TDO2, ASIC5, GUCY1B1, PPID, LRRC34, SH3RF1, CBR4, PHC3, BBLN, LCN2, CIZ1, SWI5, GOLGA2, MIR199B, MIR3154, DNM1, PAGE3, PAGE5, MTRNR2L10,
VCF2, SLC25A25-AS1, PTGES2-DT, PTGES2, LRRC31, TCEANC, ANXA10, BLVRB, SHISA5, APELA, DDX60L, ZNF565, ZNF146, LRRC37A11P, COX7A1, TSR2, ITIH6, FGD1, THAP8, MIR2117, TKTL2, NPY5R, NPY1R, TMA16, MDGA1,
MIR4462, GAPVD1, EEIG1, NAIF1, GUSBP3, SERTAD3, STXBP1, VEGFC, POLR2I, TBCB, CAPNS1, PAGE2B, PFKFB1, SNORA11, MAGED2, TRO, SLC25A25, KLHL34, SMPX, GUSBP9, ARL4D, TRAPPC2, RAB9A, OFD1, DDX60,
GRIA2, ANP32CP, LOC100131347, GNL3L, KLHL2, LTBP4, FFAR3, CLBA1, CDCA4, NAF1, SERTAD1, HIPK4, PRX, PLD3, MIR4732, MIR451B, MIR451A, MIR144, RXFP1, LINC03103, CPE, SNORD4B, SNORD4A, TLCD1, SNORD42B,
SNORD42A, RPL23A, RAB34, SEZ6, MPP3, MIR4643, GPM6B, MEOX1, ALAS2, APEX2, GLRB, SH3PXD2A-AS1, SOST, DUSP3, WDR62, ETV4, MIR4710, TSG1, NUDT14, CFAP97D1, EPHA7, GARRE1, GPR132, DHX8, SHKBP1,
LOC388692, FAAP24, PLD4, AHNAK2, CEP89, THRA, DHRS13, FLOT2, CEP170B, ERAL1, ZNF302, C19orf47, MIR641, CCNP, TTC9B, PHF12, GUCY1A1, VESTAR, INF2, ADSS1, ZBTB42, AKT1, SIVA1, FAM222B, PDCD2L,
GPI, PROCA1, ACSL5, PAGE2, TRAF4, NEK8, KCTD15, KRTDAP, DMKN, TMEM147, LOC100506469, GAPDHS, SBSN, JARID2, MID1IP1, JAG2, LSM14A, AKT2, ARL5C, C14orf180, TMEM179, UPK1A, UPK1A-AS1, ETV2, ZBTB32,
COX6B1, HAUS5, RBM42, CTSO, MIR4645, MIR4464, GPM6A, BACH2, RHPN2, GPATCH1, PDCD5, NUDT19, ANKRD27, RGS9BP, CSF3, MED24, SCGB1B2P, WTIP, UBA2, LOC400684, CFAP206, ZNF507, SCGB2B2, SCGB2B3P, MIR3691,
MAP3K10, PPP1R3G, PEPD, CEBPG, BTBD9, RPP40, FFAR2, LYRM4, SDF2, SUPT6H, CEBPA-DT, SPTBN4, FOXQ1, CHST8, ATP4A, CEBPA, NRN1, SYT2, F13A1, PLXDC1, BRF1, MARCHF1, GMDS-DT, TDRD12, SLC7A10,
FOXF2, LRP3, AKIRIN2, ORC3, C11ORF48, CSKMT, UQCC3, UBXN1, SNORA57, SERPINB1, LINC01600, SLC35B3, ECI2, GJA10, MIR554, CGN, TUFT1, HULC, PRP4K, FAM217A, FAM50B, TEX56P, LOC100506207, SLC7A9, LYRM2,
MDN1, LINC01590, C6orf163, SMIM8, ZNF599, ZNF181, LOC100128682, SH3PXD2A, SLC19A1, SPAG5-AS1, SPAG5, RSKR, ALDOC, BLTP2, SSR1, SNRNP48, DSP, UQCRFS1, MIR1231, MIR5191, SPACA1, SLC71A1, STN1, SLC35A3, SASS6,
CDYL, AGL, RARS2, SLC35A1, FBL, CACNB1, RPL19, STAC2, WRNIP1, SERPINB9P1, FOXC1, TUBB2B, TUBB2A, LOC100507194, BPHL, MYCT1, VIP, LRRN4CL, SERPINB6, LINC01011, INTS5, GANAB, TSHZ3, B3GAT3, EEF1G,
ROM1, TUT1, MAP3K7, MTA2, EML3, SERPINB9, ZNF792, SCN1B, GRAMD1A, HPN, FXYD3, FXYD7, FXYD1, LGI4, HPN-AS1, GNG3, FAM187B, LRRC39, ZBTB2, ASB17, PSMC1, SLC35D1, GSDMA, PSMD3, PDGFC,
IFI44, IFI44L, LOC100129138, PTGFR, CASP8AP2, HTATSF1P2, RIPK1, DPY19L3, HTR1E, CGA, NQO2, WDR88, GJB7, ZNF292, ZFAND3, HAMP, USF2, MIR5196, CD22, FFAR1, DCPH1, SRSF12, PNRC1, PM20D2, GABRR1,
IL23R, IL12RB2, POP4, NRDE2, NAV1, FXYD5, SERBP1, PIN1P1, FOXN1, PIGS, UNC119, DBT, BMP6, UBE2J1, RRAGD, LRRC3C, RNU5D-1, RNU5E-1, TRMT13, ZNF546, PSMC4, ZNF780A, ZNF780B, C1orf141, SHISA4,
IPO9, SUPT5H, DLL3, TIMM50, LOC100129935, EID2B, EID2, SELENOV, LGALS13, LGALS14, CLC, LEUTX, DYRK1B, INSL5, DYNLT5, BSCL2, NDC1, FBXO5, MTRF1L, RGS17, MYLK4, ANKRD13C-DT, LRRC40, SCARNA27, EEF1E1,
LGALS17A, PSMG4, DNAJB4, GIPC2, LOC100505835, LRRC7, LINC00906, TXNDC5, BLOC1S5, EEF1E1-BLOC1S5, PIP5K1P1, PXDC1, ANKRD6, MIER1, C19orf12, DNAI4, SELENBP1, LSR, AKAP12, BLOC1S5-TXNDC5, MSH4, SNORD45A, SNORD45C, RABGGTB, SNORD45B,
ACADM, SLPI, KCNK13, MAG, LGALS16, RPE65, DEPDC1, SLC44A5, MIR186, ZRANB2, ZRANB2-AS1, LINC00642, GABRR2, NEGR1-IT1, MIR5698, PALMD, RNGTT, ALG6, RMND1, DLEU2L, ITGB3BP, LINC00910, MIR553, RTCA, RREB1,
ORMDL3, RPL23AP7, MIR3117, PSMB4, PLEKHG2, RPS16, PSMD4, RFX5, ZNF687, PI4KB, PIP5K1A, PGM1, WFDC12, ADGRL2, PI3, SEMG2, SEMG1, ADGRL4, ACP7, DNAJC6, FOXD3, PLPPR5, MED1, FBXL20, ZZZ3,
ANKRD13C, MIR548M, SYNE1, CTH, LINC00466, DIO1, IFT25, PLEKHF1, SNHG5, SNORD50A, SNORD50B, AK4, IRF4, LOC285768, TAF9B, LHX8, TLDC2, SAMHD1, PAK4, FPGT, MIR1262, DIRAS3, TBX18, ERICH3, WLS,
YIPF1, MIGA1, DNAJA1P5, CCDC144CP, MIR4422, HUS1B, RIPPLY2, CEP162, MRAP2, PIGK, SYNCRIP, USP33, ZNF536, VSTM2B, SNX14, CCDC170, LY86-AS1, RIOK1, POGZ, GLIS1, SYCN, NCCRP1, EXTL2, FUBP1, OLFM3,
NEXN, GADD45A, SNX7, SRSF11, LEPROT, TBX22, TENT5D, P2RY10, ITM2A, MIR4328, LPAR4, GPR174, RTL3, CYSLTR1, PTGER3, PLPPR4, AHNAK, LY86, GNG12, ST6GALNAC3, HNRNPUL2, PRKAA2, CALM1, PLPP3, RAVER2,
IFNL2, CNR1, GNG12-AS1, PRSS35, GMDS, TTC4, SCGB1A1, ATG4C, SLC49A4, LOC100507634, LOC100129550, CYB5R4, SLC30A7, DPH5, S1PR1, IYD, EFCAB7, MTHFD1L, SGIP1, ANGPTL3, NT5E, GMFG, LRFN1, GSDMB, NBPF4,
UOX, SAMD13, DNASE2B, MIR4530, ZFP36, MED29, PAF1, SAMD4B, TTC7B, PDE4B, GPR88, HNRNPUL2-BSCL2, CYB5R5, MRPL37, MIR4781, CDCP2, ST6GALNAC5, SEC22A, TACSTD2, OMA1, ACOT11, MROH8, FSTL5, CDC14A, USP24,
C8B, TMEM59, ZNHIT6, LDLRAD1, MIR5095, PGK1, TTC9C, PDIA5, FYB2, VAV3-AS1, MROH7, RAP1GDS1, MROH7-TTC4, RWDD2A, PGM3, SNAP91, SLC22A23, LOC100129620, IFNL1, SEMA5B, MIR137, SLC25A24, MIR2682, PPP1R14C, MIR4794,
DOCK7, USP1, L1TD1, IFNL3, KANK4, VCAM1, LINC01349, HACD2, LOC284395, LOC729987, FLJ31662, CCN1, SSX2IP, GNG5, RPF1, CTBS, MCOLN2, LINC01555, LPAR3, MYLK-AS1, ADCY5, RBL1, PARS2, MYSM1, TENT5A,
UBE3D, DOP1A, HSD52, SPECC1, LIN28B-AS1, NFIA, MIR137HG, TCEANC2, DSN1, ME1, SSBP3, EPM2A, FBXO30, LOC100507557, SHPRH, FRRS1, FCGBP, C8A, CPLANE2, ARHGEF19, FAM151A, SH3BGRL, HMGN5, PRKACB, ZRANB2-DT,
RAET1E-AS1, RAET1K, RAET1E, RAET1G, RAET1L, ULBP2, ULBP1, ULBP3, AKAP10, MIR4711, CYP2J2, CACHD1, HOOK1, C1orf87, MIR548G, RAB5IF, SLA2, TGIF2-RAB5IF, TGIF2, MYL9, TM2D1, NDRG3, JUN, ODF2L, CLCA2,
JUN-DT, COL24A1, SRC, GUCY2GP, POPDC1-AS1, POPDC3, BSND, TMEM61, MIR4426, PCSK9, MCOLN3, PTBP2, POPDC1, MYLK, MTCL2, ZC3H12D, KATNA1, SUMO4, PPIL4, TTLL7, MAGT1, ATP7A, PGAM4, COX7B, CCDC14,
LINC01140, RAB32, AK5, ROPN1, BRWD3, URI1, CCNE1, MGC27382, MIR4423, RFPL4A, DNAI3, DAB1, AKNAD1, HS2ST1, SH3BP5-AS1, COL6A4P1, NR2C2, CAPN7, RBSN, FGD5-AS1, MRPS25, SH3BP5, SP6, SCRN2, LRRC46,
MRPL10, OSBPL7, AMD1, ALDH3A1, BRDT, ROR1, LMO4, TTC22, LRP11, PRSS46P, CLCA4, IRAK1BP1, HMGN3-AS1, GPR61, SYPL2, CYB561D1, ATXN7L2, AMIGO1, GNAI3, UMPS, IBTK, LOC646626, BCL10, SYDE2, C1orf52,
RPN2, MANBAL, GHRH, MIR5002, HDAC2, HOXB1, CLCA1, ZPBP2, RWDD3, NUP43, MUC13, FGD5, TLCD4, C1orf146, BTBD8, EPHX4, MARCKS, MROCKI, HENMT1, HACE1, PREP, NUP210P1, PRMT6, SPATA42, EEIG2,
LIN28B, ATRX, RPAP2, GLMN, SNX3, ELOVL4, GBP3, GSTM4, TTK, NNAT, BLCAP, GPSM2, SH3BGRL2, ALG1L1P, FAM86JP, GTF3C6, RPF2, ULK2, SLC47A2, PSMA5, ALDH3A2, SCML4, LINC01364, TYW3, GPR6,
TNNI3K, FPGT-TNNI3K, CAGE1, PDLIM5, GNAT2, MIR197, TAB2, SCARNA4, TSTD3P, PHIP, HMGN3, SNORA80E, CLCA3P, KHDC4, HS3ST5, GSTM2P1, LOC100128176, TPBG, C3orf22, TXNRD3, MCHR2-AS1, CHST13, UROC1, ZXDC, CFAP100,
FNDC7, PRPF38B, DDO, PCMT1, DHCR24, NBPF6, MIR1203, SNX11, TLCD4-RWDD3, METTL24, GINM1, SLC25A44, SEMA4A, UST, EPHA2, LRRC8C-DT, FGF16, LRRC8C, ARMC2, LRRC8D, SESN1, CEP57L1, SNORD21, NR2E1, GEMIN8P4,
ALDH1L1-AS1, ALDH1L1, SLC41A3, EXOC2, CCDC162P, LOC285740, SH3GLB1, KATNBL1P6, ITGB5, COQ3, ALG14, CD164, MIR548I1, CNN3, LOC729970, HOXB2, HOXB3, SELENOF, LCA5, USP45, CPXCR1, PNISR, SRARP, ADGB, AMPD2,
RIT1, SYT11, KLF15, UBE2U, PSRC1, MYBPHL, LINC01621, RXFP4, CCNC, PNPO, PRR15L, CDK5RAP3, SP2, FAXC, CDC40, SSR2, MIR152, COPZ2, CELSR2, WASF1, SARS1, SORT1, MCHR2, RAB25, LAMTOR2,
MEX3A, MTRES1, ALDH1L1-AS2, WDR47, STXBP3, PRDM13, RNPC3, COL18A1, AAR2, KALRN, SEC63, CDK19, OSTM1, CHCHD6, NUDT4B, LOC100131564, DR1, GFI1, EVI5, EPN2-AS1, EPN2-IT1, ZNF326, TAF13, UBQLN4, SMPD2,
MICAL1, PPIL6, RAB7A, ABTB1, PODXL2, DPYD-AS1, MCM2, TPRA1, SLC47A1, LGALS9B, LOC284080, SLC44A3, SLC22A16, COL11A1, LEPR, RFPL4B, GRM1, PLXNA1, CRYZ, CFHR1, RBMXL1, GTF2B, KYAT3, FIG4, NHSL1-AS1,
MIR5092, HEG1, LOC100507462, ABRACL, REPS1, SLC12A8, OLIG3, CCDC28A, OSBPL11, GBP5, GBP1P1, STX11, GBP6, ARHGEF2, CBX1, NFE2L1, LRRC8B, MIR5704, CLCC1, STXBP5, H2BW2, LINC00222, ZBTB24, LMNA, LATS1,
LINC02880, MTF2, HECA, ATG5, PRDM1, SOBP, RPL5, SNORA66

Low copy number (955):
ZNF860, MTUS2, MYO1D, PLEKHG1, REL, REL-DT, PAPOLG, SHANK2, DRC2, NETO2, DNAJA2, TNRC18, SNRPD1, ESCO1, RBM4, RBM4B, SPTBN2, OSBPL10, CHST6, ORC6, VPS35, MYLK3, HDIP1, GINS3, PRSS54,
DNAJC9-AS1, DNAJC9, MRPS16, PLA2G12B, OIT3, P4HA1, NUDT13, ECD, FAM149B1, EPSTI1, MIR138-2, MT3, MT4, BBS2, MT1E, MT1M, MT1DP, MT2A, MT1A, MT1JP, MT1L, MT1F, MT1B, MT1X, MT1G,
MT1H, MT1IP, PHKB, SLC12A3, HERPUD1, USB1, MMP15, ZNF319, KATNB1, ARL2BP, POLR2C, COQ9, CCDC102A, DOK4, PSME3IP1, ADGRG5, ADGRG1, CIAPIN1, CCL17, CCL22, CSNK2A2, CFAP20, RSPRY1, NUP155, ADAMTS18,
LINC00488, LINC01205, C3orf85, DPPA2, DPPA4, PARP15, DTX3L, PARP14, WDR5B, KPNA1, CD86, FAM162A, IQCB1, GOLGB1, MIX23, GPT2, CFAP263, MIR4676, CFAP70, GREB1L, CSTA, NUDT21, AMFR, OGFOD1, MIR3935,
GNAO1-AS1, LOC283856, GNAO1, N4BP1, MIR2116, CCNB2, ANKRD26P1, MIR198, LRRC58, NDUFB4, CFAP91, NR1I2, COX17, TEX55, UPK1B, B4GALT4, SHCBP1, CPNE2, DRC7, ADGRG3, NLRC5, CX3CL1, CT45A5, LINC00879, OR5H15,
OR5H14, OR5AC2, OR5H1, LDHAL6B, CAPNS2, NUDT6, FGF2, ST3GAL6, ST3GAL6-AS1, CLDND1, GPR15, OR5K2, OR5K1, OR5K4, OR5H6, OR5H2, RCBTB2, MIR4774, DRD3, ZNF80, QTRT2, CFAP44-AS1, MEGF11, RERE, RNF111,
MIR764, MIR1264, MIR1298, MIR448, MIR1912, SNORA35, MIR1911, LUZP4, IL13RA2, SLC15A2, NECTIN3-AS1, CPLANE1, ZBED2, MIR567, C3orf52, TAGLN3, SLC9C1, GCSAM, TMPRSS7, ILDR1, CD200, OR5K3, EAF2, PARP9, CASR,
ARGFX, CD200R1L, GTPBP8, SLC35A5, CD200R1, RMP64, CCDC80, GAP43, BTLA, RABL3, NLE1, RAD51D, FNDC8, SLC35G3, UNC45B, SLFN12L, PEX12, SLFN14, SNORD7, HGD, TMEM98, HCLS1, DNAJB12, DDIT4, MCU,
A1CF, ASAH2B, TRMT10C, PCNP, PDCL3P4, ARB2BP, ZBTB11, RPL24, IMPG2, ZBTB11-AS1, LPCAT2, TFG, TBC1D23, CDC50CP, LNP1, TOMM70, NUP93, PARGP1, MIR4446, SPICE1, NAA50, USF3, SIDT1, ATP6V1A, LOC100507577,
SIAH1, ABCC11, CBLN1, OGDHL, C10orf53, C16orf78, PARG, POPDC2, GPR156, RETNLB, IGSF11-AS1, MICU1, SPMIP8, NIPBL, NSUN3, DHFR2, STX19, ARL6, CRYBG3, GABRR3, RIOX2, SLC6A2, ANXA7, CPOX, MIR4796,
MIR568, TIGIT, CUBN, RB1-DT, WDR70, NECTIN3, CD96, PLCXD2, ABHD10, PHLDB2, STXBP5L, RAD51L3-RFFL, RFFL, CCT6B, LIG3, ZNF830, LYZL6, CCL5, HEATR9, SLFN5, CCL2, CCL16, CCL11, GAS2L2, CCL23,
PGBDF, MMP28, RASL10B, CCL8, AP2B1, CCL15, TAF15, CCL18, TMEM132E-DT, CCL3, CT83, SLC6A14, AGTR2, CEP97, MRLN, ANAPC16, FAM170B, CCL4, MIR4294, VSTM4, RPL13AP5, LRRC18, MAPK8, HNF1B, CTSC,
PGBD3, DRGX, SLC18A3, C10orf71, SENP7, TMEM273, IRX6, MSMB, NCOA4, AGAP7P, GSK3B, NIT2, SUZ12, TMEM45A, FAM133CP, CISD1, DZIP3, CIP2A, ABCC12, HHLA2, ITFG1, LINC01553, FSTL1, TMEM39A, CD80,
ADPRH, POGLUT1, TIMMDC1, TRAT1, IGSF11, CES1P2, SH3GL1P1, LRRC37B, CNGB1, TEFM, DPRXP4, ADAP2, RNA5SP411, LINC02167, PROS1, ZDHHC23, CCDC191, ZBTB20-AS1, ZDHHC9, RAB33A, UTP14A, CAPN6, MIR4329, TRPC5OS, ALG13,
SNORA69, RPL39, SOWAHD, NKAPP1, RHOXF1, TMEM255A, NKAP, RNF113A, UPF3B, ZBTB33, THOC2, PLS3, ARHGAP5-AS1, DUSP14, IFT57, DDX52, C17orf78, LHX1, RDM1, CCL7, AA06, CCL14, SLFN11, CCL15-CCL14, TMEM132E,
SPACA3, GPR33, CDK1, NXPE3, ZWINT, CCDC54, BBX, LINC00635, DDX11L10, CHST3, MIR624, LOC100506071, STRN3, FAM170B-AS1, MIR3924, CDK5R1, PSMD11, CAST, ERCC6, HCCAT5, LONP2, MIR3921, COL8A1, TFAM, CD47,
DCAF12L1, PRR32, PLA1A, ZPLD1, NFKBIZ, CETP, ARHGEF34P, OR2A7, MIR1277, LOC152225, MIR4733, RNF135, ARL13B, ATAD5, YWHAEP7, OR13H1, CES5A, IGSF1, ENOX2, DCBLD2, RBMX2, GPR119, SLC25A14, JMJD1C-AS1, RAB38,
SLC25A5-AS1, ZCCHC12, LONRF3, PGRMC1, SLC25A5, IL13RA1, SASH3, XPNPEP2, AIFM1, BCORL1, ZNF280C, APLN, SMARCA1, CFAP44, SERTM2, AMOT, DCX, CRIPTO3, RTL9, SH2D1A, CT47A4, CT47A2, CT47A3, CT47A5, CT47A9,
CT47A7, CT47A6, CT47A8, GLUD2, CT47B1, CT47A12, CT47A11, CT47A10, CT47A1, STEEP1, ATP1B4, NDUFA1, MIR766, UBE2A, LAMP2, CUL4B, RBMXL3, PIK3CD-AS1, PIK3CD, COCH, POLQ, ATG3, GTF2E1, LOC440434, SYNRG,
MIR2909, LOC100130700, SLFN12, DTD2, LOC283914, APOOP5, LOC146481, MRM1, DHRS11, ZNHIT3, PIGW, LINC00882, GGNBP2, ASCC1, SPOCK2, KCNK12, CCL13, CCL1, MORC1, WDFY4, COPRS, UTP6, PLLP, MMP2, PHYHIPL,
UBE2D1, MYH15, IPMK, GDF10, ARHGAP31, SLFN13, MIR1296, CDH11, RAP2C, STK26, ARHGAP36, CBLB, AMMECR1, SNORD96B, SEPTIN6, NKRF, C1GALT1C1, LOC100129520, AKAP14, MCTS1, XIAP, GPR157, MIR34A, SLC2A5, BOC,
AP4S1, MTRNR2L5, UBE2MP1, AATF, HEATR5A, HECTD1, MIR3134, LINC01094, AKTIP, LOC643802, ZNF609, CRNDE, IRX5, AFG2A, IRX3, TXNL4B, GDF2, DHODH, RHOBTB1, MIR365B, MIR4725, MIR193A, MBNL3, HS6ST2-AS1, THAP3,
PHF13, CYLD, DNAJC11, TRPC5, ELF4, KLHL13, ARHGAP5, CDH8, CALML6, TMEM52, RPGRIP1L, ALCAM, THUMPD3-AS1, SETD5, ABI3BP, GNB1, GRAMD1C, FAM13C, HES5, PLCH2, PMFBP1, DCAF12L2, MSH2, WDR44, KIFC3,
EPHA6, SKI, FAAP20, TAS1R1, NOD2, CNEP1R1, SNX20, ADCY7, HEATR3, BRD7, SALL1, PKD1L3, KIAA1210, LHFPL1, CHRDL1, DOCK11, GABRD, ADGRG7, HSPG2, NADK, LINC00922, SLC16A9, TTC34, MMEL1, THUMPD3,
FBXO40, ZNF132, FILIP1L, CMSS1, BICC1, ZNF488, VAMP3, SLC45A1, MIR4724, FRMD7, TOX3, LINC00919, SLC25A43, MIR3978, TUSC7, MIR548W, MIR4689, PRXL2B, CES1, CCDC6, MIR4251, PRDM16-DT, ACTRT2, CSTF2T, RER1,
PEX10, MIR551A, UTS2, PANK4, ENO1-AS1, ENO1, MYO1E, MIR605, LOC100129534, CA6, NOL9, PLEKHG5, TNFRSF25, ESPN, MIR4252, HES2, TENT4B, ACTRT1, LINC02911, GUCA1C, MIR4417, CASC16, RPL22, RNF207, GPR153,
HES3, LOC115110, TMEM201, CHODL, LPAR6, CTSLP2, LOC285074, LOC284661, TNFRSF9, WRAP73, TPRG1L, PARK7, SPSB1, HP, HPR, ICMT, SLC46A3, ZBTB48, SMIM1, POMP, GFOD3P, NPAS3, LINC01134, LINC01346, H6PD,
C1orf174, LRRC47, DFFB, TMEM164, HTR2C, PER3, KCNAB2, TNFRSF14, TBC1D3H, RBL2, HSPH1, CHD5, FRMPD2, RNU6-78P, N4BP2L1, ZNF423, ZAR1L, ERRFI1, RAB11FIP4, HS6ST2, FIRRE, KLHL21, STARD13-AS, CCDC27, NKD1,
PAK3, LRCH2, RBP3, N4BP2L2-IT2, MICOS10P1, MEDAG, CCNA1, SERTM1, ARHGEF16, RFXAP, CHD9, EXOSC8, ALG5, AGAP6, TADA2A, MAB21L1, LOC100289561, MIR4285, SPDYE6, ACOT7, MEGF6, RFC3, LINC00423, RNU6-67P, OMG,
EVI2B, EVI2A, SPRNP1, SMIM2-IT1, N4BP2L2, LOC441666, CCDC169, FRG2, TIMM23, TEX26-AS1, USPL1, LINC00398, MORN1, LINC00424, KL, SYCE1, HMGB1, NRAD1, POLR3K, SNRNP25, ARMC10, CEP104, ZNF33B, STAG2, CFAP74,
BMS1, NUBPL, SGMS1, POSTN, SOHLH2, SPART-AS1, SPART, CSNK1A1L, SUPT20H, JMJD1C, RXFP2, PRAMEF2, ITM2B, MIR5100, MIR3680-2, MIR3680-1, LINC00839, LINC00547, HBP1, PRKAR2B, DUS4L, LAMB1, SLC26A4-AS1, CBLL1, DLD,
LACC1, RPL19P12, NAPEPLD, ZNF37BP, UFM1, DNAJC15, NHLRC3, MIR4305, LINC00332, LINC00548, POU6F2, MTUS2-AS1, LRRC17, FTO, CLSTN1, NPHP4, LINC00426, LINC00544, LINC00297, CCDC169-SOHLH2, UBL3, CREBBP, LINC00366, MIR320D1, KBTBD7,
KBTBD6, ORAI2, MCTP1, LINC02903, RNU6-76P, THAP5, DNAJB9, CCDC122, PIK3CG, BCAP29, PROSER1, STOML3, CCDC71L, FGF9, PMPCB, SLC26A5, PSMC2, ZNF239, ZNF32-AS1, ZNF32-AS2, ZNF32-AS3, ZNF32, ZNF485, ZNF487, CSGALNACT2,
TP73, RTL4, DNAJC2, PNPLA8, PDS5B, PRKRIP1, LOC100630923, MIR621, MRPS31, OR7E37P, NAA16, SMAD9, LOC100130539, SUGT1P3, MTRF1, WBP4, LHFPL3-AS2, LINC01004, CXCL12, GPR22, SLC26A4, LHFPL3-AS1, FXYD4, HNRNPA3P1, LINC00619,
LINC00841, MPG, ZFAND4, KMT2E-AS1, RINT1, EFCAB10, FBXL13, OR13A1, ZNF22-AS1, DEPP1, ZNF22, RSU1P2, MIR3156-1, ANKRD30BP3, MIR5006, ELF1, COG6, COG5, SLC26A3, BRCA2, CDHR3, VWA8-AS1, AKAP11, RHBDF1, KMT2E,
OCRL, MRM3, KATNAL1, RASSF4, SLC25A15, MYO19, LOC100288069, FOXO1, FAM216B, LAMB4, ORC5, SYPL1, DPY19L2P2, HNRNPF, TNFSF11, NF1, ATXN7L1, GEMIN4, DBIL5P, TLCD3A, TMEM72, SHLD2P3, GLOD4, SAP18, SKA3,
MRPL57, ZDHHC20, RGCC, LINC00571, LIAT1, LINC00457, B3GLCT, SYT15, RFLNB, TENM1, GPRIN2, TPTE2, NAMPT, LINC00421, ANK3, DCLK1, ANKRD20A9P, ZMYM5, GJB2, GJB6, IL17D, SRPK2, EEF1AKMT1, FRG1, LINC00840,
TRPC4, VWA8, HNRNPA1P33, ALOX5, GJA3, TPTE2P5, RB1, TBC1D3C, XPO4, MIR4467, ALKBH4, POLR2J, LRWD1, MIR5090, LINC00598, TEX26, ZMYM2, DOC2B, TMEM72-AS1, EIF3IP1, PRKCZ, FRY, MIR4499, MPHOSPH8, LSAMP,
CCL4L1, CCL4L2, RNU6-52P, CHAT, LHFPL6

Gene set: MFE280
